# DICER1

Organism: Homo sapiens
Source: miEAA, miRTarBase mature

microRNAs (74):
hsa-miR-101-3p, hsa-miR-15b-5p, hsa-miR-6800-5p, hsa-miR-4705, hsa-miR-106a-3p, hsa-miR-301b-3p, hsa-miR-548aj-5p, hsa-miR-376a-5p, hsa-miR-221-3p, hsa-miR-581, hsa-miR-548aw, hsa-miR-382-5p, hsa-miR-215-5p, hsa-miR-16-5p, hsa-miR-498-5p, hsa-miR-513a-3p, hsa-miR-4295, hsa-miR-519b-3p, hsa-miR-130a-3p, hsa-miR-377-5p, hsa-miR-3928-3p, hsa-miR-7157-3p, hsa-miR-3613-3p, hsa-miR-513c-3p, hsa-miR-195-5p,
hsa-miR-5701, hsa-miR-29c-3p, hsa-miR-586, hsa-miR-548x-5p, hsa-miR-222-3p, hsa-miR-454-3p, hsa-miR-301a-3p, hsa-miR-548g-5p, hsa-let-7d-5p, hsa-miR-8069, hsa-miR-21-5p, hsa-miR-9-5p, hsa-miR-497-5p, hsa-miR-200a-3p, hsa-miR-152-3p, hsa-let-7a-5p, hsa-miR-1263, hsa-miR-6737-3p, hsa-miR-296-3p, hsa-miR-148b-3p, hsa-miR-4282, hsa-miR-19a-3p, hsa-miR-18a-5p, hsa-let-7c-5p, hsa-miR-29a-3p,
hsa-miR-582-5p, hsa-miR-6889-3p, hsa-miR-130b-3p, hsa-miR-192-5p, hsa-let-7b-5p, hsa-miR-425-5p, hsa-miR-98-5p, hsa-miR-548f-5p, hsa-miR-15a-5p, hsa-miR-519a-3p, hsa-miR-3606-3p, hsa-miR-5008-3p, hsa-miR-519c-3p, hsa-miR-148a-3p, hsa-miR-3666, hsa-miR-103a-3p, hsa-miR-374a-5p, hsa-miR-19b-3p, hsa-miR-107, hsa-miR-218-5p, hsa-miR-1184, hsa-miR-1468-3p, hsa-miR-31-3p, hsa-miR-154-5p
